MP_INCREASED_SUSCEPTIBILITY_TO_RIBOVIRIA_INFECTION_INDUCED_MORBIDITY_MORTALITY
Mus musculus, MSigDB 2026.2.Mm, Mammalian Phenotype Ontology

increased likelihood that an organism will display the expected moribund state caused by a Riboviria iinfection or from components of or toxins produced by a virus from this Realm

Exact source: MP:0031024

Members (55):
Ace2, Bpifa1, Cabin1, Ccr1, Ccr2, Cgas, Cimap2, Ddx60, Dhx58, Dpp4, Ebi3, Egfr, Gsdmd, Gt(ROSA)26Sor, Hcfc2, Ifit1, Ifit2, Ifitm3, Ifnar1, Ifng, Ifngr1, Il34, Il36g, Irf7, Lrrc55os,
Lst1, Mavs, Mmp9, Muc4, Myd88, Ncr1, Neurl3, Nlrp6, Nlrp9b, Plat, Prf1, Ptgdr, Rigi, Sarm1, Selenok, Serpine1, Sertad3, Sfn, Socs4, Stat1, Stat2, Ticam1, Tlr3, Trim35, Trim41,
Trim65, Tyk2, Ubl7, Xaf1, Zup1
